Vascular System Injuries
Homo sapiens, Rat Genome Database disease ontology annotations

Injuries to blood vessels caused by laceration, contusion, puncture, or crush and other types of injuries. Symptoms vary by site and mode of injuries and may include bleeding, bruising, swelling, pain, and numbness. It does not include injuries secondary to pathologic function or diseases such as ATHEROSCLEROSIS.

Identifier: DOID:9000352
Synonyms: Vascular Injuries; Vascular Injury; Vascular System Injury
Parent terms: is a vascular disease; is a Wounds and Injuries
Evidence codes: EXP inferred from experiment; ISO sequence orthology

Genes annotated directly (18):
- ACE (angiotensin I converting enzyme): EXP from CTD PMID:19258495 | susceptibility, ISO PMID:9484988
- AGTR1 (angiotensin II receptor type 1): ISO from CTD PMID:16982965
- AGTR2 (angiotensin II receptor type 2): EXP from CTD PMID:16982965
- APOE (apolipoprotein E): ISO PMID:21163611; ISO PMID:21416056
- ATP7A (ATPase copper transporting alpha): EXP from CTD PMID:20671235
- BDKRB1 (bradykinin receptor B1): EXP from CTD PMID:16982965
- BDKRB2 (bradykinin receptor B2): EXP from CTD PMID:16982965
- GRK2 (G protein-coupled receptor kinase 2): ISO PMID:28653218
- HMOX1 (heme oxygenase 1): EXP from CTD PMID:19234301
- ID2 (inhibitor of DNA binding 2): ISO PMID:11706002
- IQGAP1 (IQ motif containing GTPase activating protein 1): ISO PMID:15217908
- NFE2L2 (NFE2 like bZIP transcription factor 2): EXP from CTD PMID:19234301
- PECAM1 (platelet and endothelial cell adhesion molecule 1): ISO PMID:22552115
- PF4 (platelet factor 4): ISO PMID:23568488
- S1PR1 (sphingosine-1-phosphate receptor 1): EXP from CTD PMID:29609002
- SELL (selectin L): ameliorates, ISO PMID:1717513
- SPP1 (secreted phosphoprotein 1): EXP from CTD PMID:11868353
- TNF (tumor necrosis factor): EXP from CTD PMID:19234301
